prolactin receptor binding
Bos taurus, Gene Ontology annotations

Binding to a prolactin receptor.

Identifier: GO:0005148
Parent terms: is a cytokine receptor binding
Aspect: molecular function
Evidence codes: IBA biological aspect of ancestor; ISS sequence or structural similarity

Genes annotated directly (1):
- PRL (prolactin): enables, ISS; IBA

Genes annotated directly: enables, IBA (5):
CSH2, PRP1, PRP2, PRP3, PRP4
